Compound: (1-Phenylcyclohexyl)methanamine
Species: Homo sapiens
Database: Probes & Drugs

Targets (7):
- GRIN1 (glutamate ionotropic receptor NMDA type subunit 1): biochemical pActivity 5.29
- GRIN2A (glutamate ionotropic receptor NMDA type subunit 2A): biochemical pActivity 5.29
- GRIN2B (glutamate ionotropic receptor NMDA type subunit 2B): biochemical pActivity 5.29
- GRIN2C (glutamate ionotropic receptor NMDA type subunit 2C): biochemical pActivity 5.29
- GRIN2D (glutamate ionotropic receptor NMDA type subunit 2D): biochemical pActivity 5.29
- GRIN3A (glutamate ionotropic receptor NMDA type subunit 3A): biochemical pActivity 5.29
- GRIN3B (glutamate ionotropic receptor NMDA type subunit 3B): biochemical pActivity 5.29
